Organism: Homo sapiens
Source: CellMarker 2.0
Tissue: Stomach
Condition: Gastric Cancer

Marker genes (3):
- CDKN2A (cyclin dependent kinase inhibitor 2A): experiment (PMID 35087207)
- MKI67 (marker of proliferation Ki-67): experiment (PMID 35087207)
- RBP4 (retinol binding protein 4): experiment (PMID 35087207)

Cell type: Proliferative cell, Stomach, Gastric Cancer
Papers: Single-cell analysis of gastric pre-cancerous and cancer lesions reveals cell lineage diversity and intratumoral heterogeneity. NPJ precision oncology 2022 (PMID 35087207)
